# nuclear type mitochondrial complex I deficiency 7

Organism: Homo sapiens
Source: Rat Genome Database disease ontology annotations
Evidence codes: IAGP association of genotype and phenotype

A nuclear type mitochondrial complex I deficiency that has material basis in homozygous or compound heterozygous mutation in the NDUFV2 gene on chromosome 18p11.22.

Genes annotated directly (1):
- NDUFV2 (NADH:ubiquinone oxidoreductase core subunit V2): IAGP from ClinVar; IAGP from OMIM; IAGP from ClinVar PMID:12754703; 2 more

Identifier: DOID:0112092
Synonyms: MC1DN7; NDUFV2-RELATED CONDITION
Parent terms: is a autosomal recessive disease; is a nuclear type mitochondrial complex I deficiency
